Compound: Flavopiridol analog 1
Species: Homo sapiens
Database: Probes & Drugs

Targets (4):
- CCNA2 (cyclin A2): biochemical pActivity 7.8
- CCNT1 (cyclin T1): biochemical pActivity 8.7
- CDK2 (cyclin dependent kinase 2): biochemical pActivity 7.8
- CDK9 (cyclin dependent kinase 9): biochemical pActivity 8.7
